Organism: Mus musculus
Source: miEAA, GO Annotations indirect mature

microRNAs (24):
mmu-miR-340-5p, mmu-miR-1199-5p, mmu-miR-34b-5p, mmu-miR-17-5p, mmu-miR-1934-5p, mmu-miR-3074-1-3p, mmu-miR-1912-3p, mmu-miR-297a-5p, mmu-miR-181a-5p, mmu-miR-148a-3p, mmu-miR-489-3p, mmu-miR-31-5p, mmu-miR-150-5p, mmu-miR-669a-3p, mmu-miR-203-3p, mmu-miR-5135, mmu-miR-669a-3-3p, mmu-miR-155-5p, mmu-miR-139-5p, mmu-miR-669o-3p, mmu-miR-124-3p, mmu-miR-34a-5p, mmu-miR-539-5p, mmu-miR-706

microRNA set: regulation of interleukin-6 production (GO:0032675)
